Set: grm5
Organism: Homo sapiens
Source: Harmonizome dataset GeneRIF Biological Term Annotations
Set type: biological term
Association: gene-biological term associations from literature-supported statements describing functions of genes
Measurement: association by literature curation
glutamate receptor, metabotropic 5. This gene encodes a member of the G-protein coupled receptor 3 protein family. The encoded protein is a metabatropic glutamate receptor, whose signaling activates a phosphatidylinositol-calcium second messenger system. This protein may be involved in the regulation of neural network activity and synaptic plasticity. Glutamatergic neurotransmission is involved in most aspects of normal brain function and can be perturbed in many neuropathologic conditions. A pseudogene of this gene has been defined on chromosome 11. Alternative splicing results in multiple transcript variants. [provided by RefSeq, May 2014] (NCBI Entrez Gene Database, 2915)

Genes (3):
- GRM5 (glutamate metabotropic receptor 5)
- GRM2 (glutamate metabotropic receptor 2)
- GRIA3 (glutamate ionotropic receptor AMPA type subunit 3)
